Gene group: Muts atpases (MUTS)
Species: Drosophila melanogaster
Database: FlyBase gene groups
Identifier: FBgg0001599
Parent terms: subgroup of Atp-dependent dna damage sensors (DDS)

Members (2):
- Msh6 (Msh6)
- spel1 (spellchecker1)
